# BIOCARTA_TCR_PATHWAY

Organism: Homo sapiens
Source: MSigDB C2, Enrichment Map gene sets

Genes (36):
RAF1, PRKCA, MAP3K1, HRAS, LCK, NFATC3, PIK3R1, NFATC1, PLCG1, CD3G, CD3D, PPP3CC, MAP2K4, FYN, MAPK3, CALM1, NFKB1, FOS, PPP3CA, MAPK8, SOS1, RELA, JUN, NFATC2, MAP2K1,
NFATC4, RAC1, ZAP70, VAV1, PIK3CA, LAT, SHC1, GRB2, PRKCB, NFKBIA, CD3E
